CNBP (CCHC-type zinc finger nucleic acid binding protein)
Homo sapiens, ChIP-Atlas target genes

Method: ChIP-seq peaks within 1 kb of the transcription start site, averaged over public experiments; at most 1,000 genes are listed

Genes ranked by mean peak score (1):
GSTA4
